Set: Inh L5-6 Pvalb Mepe (id:326)
Species: Homo sapiens
Database: Enrichr library HuBMAP ASCT plus B augmented w RNAseq Coexpression
Set type: marker genes of a cell type
Resource: https://hubmapconsortium.github.io/ccf-asct-reporter/

Genes (103):
- SHISA6 (shisa family member 6)
- CCDC149 (coiled-coil domain containing 149)
- MEPE (matrix extracellular phosphoglycoprotein)
- PTPRT (protein tyrosine phosphatase receptor type T)
- LAMA2 (laminin subunit alpha 2)
- COL21A1 (collagen type XXI alpha 1 chain)
- MAOB (monoamine oxidase B)
- DHRS7C (dehydrogenase/reductase 7C)
- CBLN4 (cerebellin 4 precursor)
- LRP1B (LDL receptor related protein 1B)
- KLHL40 (kelch like family member 40)
- PLXNA2 (plexin A2)
- FGF1 (fibroblast growth factor 1)
- MAPK10 (mitogen-activated protein kinase 10)
- WDFY3 (WD repeat and FYVE domain containing 3)
- MYBPC1 (myosin binding protein C1)
- NRAP (nebulin related anchoring protein)
- ERBB4 (erb-b2 receptor tyrosine kinase 4)
- ACTN2 (actinin alpha 2)
- NTRK2 (neurotrophic receptor tyrosine kinase 2)
- TRIL (TLR4 interactor with leucine rich repeats)
- ATP1A2 (ATPase Na+/K+ transporting subunit alpha 2)
- LGI4 (leucine rich repeat LGI family member 4)
- SYNM (synemin)
- CTNNA3 (catenin alpha 3)
- RASL12 (RAS like family 12)
- SLN (sarcolipin)
- RAPGEF4 (Rap guanine nucleotide exchange factor 4)
- TACC2 (transforming acidic coiled-coil containing protein 2)
- COBL (cordon-bleu WH2 repeat protein)
- ENTREP1 (endosomal transmembrane epsin interactor 1)
- PPP1R12B (protein phosphatase 1 regulatory subunit 12B)
- LIMCH1 (LIM and calponin homology domains 1)
- KIF1B (kinesin family member 1B)
- SVIL (supervillin)
- SASH1 (SAM and SH3 domain containing 1)
- SYNPO2 (synaptopodin 2)
- OPN4 (opsin 4)
- NDRG2 (NDRG family member 2)
- FAM13C (family with sequence similarity 13 member C)
- SCN4B (sodium voltage-gated channel beta subunit 4)
- DUSP26 (dual specificity phosphatase 26)
- ARHGEF37 (Rho guanine nucleotide exchange factor 37)
- SSPN (sarcospan)
- TEK (TEK receptor tyrosine kinase)
- MYL1 (myosin light chain 1)
- CASQ2 (calsequestrin 2)
- DAAM2 (dishevelled associated activator of morphogenesis 2)
- SMYD1 (SET and MYND domain containing 1)
- SLC6A1 (solute carrier family 6 member 1)
- FAM107A (family with sequence similarity 107 member A)
- RGS7BP (regulator of G protein signaling 7 binding protein)
- HSPB8 (heat shock protein family B (small) member 8)
- CRYAB (crystallin alpha B)
- PPARGC1A (PPARG coactivator 1 alpha)
- MLIP (muscular LMNA interacting protein)
- SORBS1 (sorbin and SH3 domain containing 1)
- AQP4 (aquaporin 4)
- SCN2B (sodium voltage-gated channel beta subunit 2)
- SORT1 (sortilin 1)
- MYH7 (myosin heavy chain 7)
- CASQ1 (calsequestrin 1)
- SMPX (small muscle protein X-linked)
- DTNA (dystrobrevin alpha)
- GPIHBP1 (glycosylphosphatidylinositol anchored high density lipoprotein binding protein 1)
- CAMK2A (calcium/calmodulin dependent protein kinase II alpha)
- CACNA1S (calcium voltage-gated channel subunit alpha1 S)
- ARHGAP32 (Rho GTPase activating protein 32)
- OSBPL1A (oxysterol binding protein like 1A)
- MEGF10 (multiple EGF like domains 10)
- IP6K3 (inositol hexakisphosphate kinase 3)
- ADCY2 (adenylate cyclase 2)
- GUCY1A2 (guanylate cyclase 1 soluble subunit alpha 2)
- HYDIN2 (HYDIN axonemal central pair apparatus protein 2 (pseudogene))
- APOD (apolipoprotein D)
- LDB3 (LIM domain binding 3)
- PCDHB4 (protocadherin beta 4)
- VWF (von Willebrand factor)
- PMP2 (peripheral myelin protein 2)
- PDE4DIP (phosphodiesterase 4D interacting protein)
- ATP9A (ATPase phospholipid transporting 9A)
- SHROOM4 (shroom family member 4)
- CYP4X1 (cytochrome P450 family 4 subfamily X member 1)
- SLCO1C1 (solute carrier organic anion transporter family member 1C1)
- PDZD2 (PDZ domain containing 2)
- SPARCL1 (SPARC like 1)
- GPRC5B (G protein-coupled receptor class C group 5 member B)
- HHATL (hedgehog acyltransferase like)
- CMYA5 (cardiomyopathy associated 5)
- MYL3 (myosin light chain 3)
- ADGRF5 (adhesion G protein-coupled receptor F5)
- MYOZ2 (myozenin 2)
- THRB (thyroid hormone receptor beta)
- RCAN2 (regulator of calcineurin 2)
- ANK3 (ankyrin 3)
- CTXN3 (cortexin 3)
- SORBS2 (sorbin and SH3 domain containing 2)
- TSC22D1 (TSC22 domain family member 1)
- FHL5 (four and a half LIM domains 5)
- RBFOX1 (RNA binding fox-1 homolog 1)
- KALRN (kalirin RhoGEF kinase)
- ATP2B2 (ATPase plasma membrane Ca2+ transporting 2)
- AKAP6 (A-kinase anchoring protein 6)
